Organism: Rattus norvegicus
Source: Rat Genome Database disease ontology annotations
Evidence codes: ISO sequence orthology

Genes annotated directly (1):
- Sdccag8 (SHH signaling and ciliogenesis regulator SDCCAG8): ISO from OMIM; ISO from ClinVar PMID:16199547

Disease: Senior-Loken syndrome 7
A Senior-Loken syndrome that has material basis in homozygous or compound heterozygous mutation in the SDCCAG8 gene on chromosome 1q43.
Identifier: DOID:0061281
Synonyms: SLSN7
Parent terms: is a Senior-Loken syndrome; is a retinal degeneration
